membrane depolarization during action potential
Gallus gallus, Gene Ontology annotations

The process in which membrane potential changes in the depolarizing direction from the negative resting potential towards the positive membrane potential that will be the peak of the action potential.

Identifier: GO:0086010
Parent terms: is a membrane depolarization; part of action potential
Child terms with annotated genes: membrane depolarization during cardiac muscle cell action potential (9)
Aspect: biological process
Evidence codes: IBA biological aspect of ancestor; IEA electronic annotation

Genes annotated directly (5):
- A0A8V1A1B4: involved in, IEA
- KCNH2 (potassium voltage-gated channel subfamily H member 2): involved in, IEA
- LOC395944 (voltage-gated sodium channel SNS): involved in, IBA; IEA
- SCN8A (sodium voltage-gated channel alpha subunit 8): involved in, IBA; IEA
- YWHAH (tyrosine 3-monooxygenase/tryptophan 5-monooxygenase activation protein eta): involved in, IEA

Genes annotated directly: involved in, IBA (10):
- SCN9A (sodium voltage-gated channel alpha subunit 9)
- CACNA1S (calcium voltage-gated channel subunit alpha1 S)
- SCN3A (sodium voltage-gated channel alpha subunit 3)
- SCN11A (sodium voltage-gated channel alpha subunit 11)
- CACNA1F (calcium voltage-gated channel subunit alpha1 F)
- CACNA1B (calcium voltage-gated channel subunit alpha1 B)
- SCN1A (sodium voltage-gated channel alpha subunit 1)
- CACNA1G (calcium voltage-gated channel subunit alpha1 G)
- SCN4A (sodium voltage-gated channel alpha subunit 4)
- SCN5A (sodium voltage-gated channel alpha subunit 5)

Further genes annotated to more specific terms (6):
CACNB2, CACNA1C, CACNA2D1, CACNA1D, SCN4B, HCN4
